# Acute Cerebrovascular Accidents

Organism: Homo sapiens
Source: DisGeNET, curated associations
Class: Disease or Syndrome

Associated genes (54):
- PLAT (plasminogen activator, tissue type): score 0.36; CTD; 58 papers
- ALB (albumin): score 0.33; CTD; 4 papers
- CDK6 (cyclin dependent kinase 6): score 0.31; CTD; 1 papers
- F2 (coagulation factor II, thrombin): score 0.31; CTD; 1 papers
- F5 (coagulation factor V): score 0.31; CTD; 1 papers
- IL1B (interleukin 1 beta): score 0.31; CTD; 1 papers
- IL6 (interleukin 6): score 0.31; CTD; 1 papers
- ITGA2B (integrin subunit alpha 2b): score 0.31; CTD; 1 papers
- MTHFR (methylenetetrahydrofolate reductase): score 0.31; CTD; 3 papers
- VKORC1 (vitamin K epoxide reductase complex subunit 1): score 0.31; CTD; 1 papers
- ABO (ABO, alpha 1-3-N-acetylgalactosaminyltransferase and alpha 1-3-galactosyltransferase): score 0.30; CTD; 1 papers
- ANK2 (ankyrin 2): score 0.30; CTD; 1 papers
- APOA1 (apolipoprotein A1): score 0.30; CTD; 1 papers
- ZFHX3 (zinc finger homeobox 3): score 0.30; CTD; 1 papers
- NKX2-5 (NK2 homeobox 5): score 0.30; CTD; 1 papers
- ACE (angiotensin I converting enzyme): score 0.30; CTD; 1 papers
- EDN1 (endothelin 1): score 0.30; CTD; 1 papers
- EDNRA (endothelin receptor type A): score 0.30; CTD; 1 papers
- FGA (fibrinogen alpha chain): score 0.30; CTD; 1 papers
- FOXF2 (forkhead box F2): score 0.30; CTD; 1 papers
- CXCR3 (C-X-C motif chemokine receptor 3): score 0.30; CTD; 1 papers
- HTR4 (5-hydroxytryptamine receptor 4): score 0.30; CTD; 1 papers
- ICAM1 (intercellular adhesion molecule 1): score 0.30; CTD; 1 papers
- IL1RN (interleukin 1 receptor antagonist): score 0.30; CTD; 1 papers
- IRF1 (interferon regulatory factor 1): score 0.30; CTD; 1 papers
- ITGAV (integrin subunit alpha V): score 0.30; CTD; 1 papers
- ITGB3 (integrin subunit beta 3): score 0.30; CTD; 1 papers
- KCNK3 (potassium two pore domain channel subfamily K member 3): score 0.30; CTD; 1 papers
- LPA (lipoprotein(a)): score 0.30; CTD; 1 papers
- MMP12 (matrix metallopeptidase 12): score 0.30; CTD; 1 papers
- NOS2 (nitric oxide synthase 2): score 0.30; CTD; 1 papers
- PDE3A (phosphodiesterase 3A): score 0.30; CTD; 1 papers
- PITX2 (paired like homeodomain 2): score 0.30; CTD; 1 papers
- PLAU (plasminogen activator, urokinase): score 0.30; CTD; 1 papers
- PRKAA2 (protein kinase AMP-activated catalytic subunit alpha 2): score 0.30; CTD; 1 papers
- PTGS2 (prostaglandin-endoperoxide synthase 2): score 0.30; CTD; 1 papers
- RGS7 (regulator of G protein signaling 7): score 0.30; CTD; 1 papers
- SOD1 (superoxide dismutase 1): score 0.30; CTD; 1 papers
- TBX3 (T-box transcription factor 3): score 0.30; CTD; 1 papers
- TGFB1 (transforming growth factor beta 1): score 0.30; CTD; 1 papers
- TNF (tumor necrosis factor): score 0.30; CTD; 1 papers
- UCP2 (uncoupling protein 2): score 0.30; CTD; 1 papers
- WNT2B (Wnt family member 2B): score 0.30; CTD; 1 papers
- PLA2G7 (phospholipase A2 group VII): score 0.30; CTD; 1 papers
- SH3PXD2A (SH3 and PX domains 2A): score 0.30; CTD; 1 papers
- HDAC9 (histone deacetylase 9): score 0.30; CTD; 1 papers
- SH2B3 (SH2B adaptor protein 3): score 0.30; CTD; 1 papers
- TSPAN2 (tetraspanin 2): score 0.30; CTD; 1 papers
- PRPF8 (pre-mRNA processing factor 8): score 0.30; CTD; 1 papers
- LRCH1 (leucine rich repeats and calponin homology domain containing 1): score 0.30; CTD; 1 papers
- ZCCHC14 (zinc finger CCHC-type containing 14): score 0.30; CTD; 1 papers
- SMOX (spermine oxidase): score 0.30; CTD; 1 papers
- CASZ1 (castor zinc finger 1): score 0.30; CTD; 1 papers
- PAOX (polyamine oxidase): score 0.30; CTD; 1 papers

UMLS: C0751956
